establishment of mitotic spindle localization
Gallus gallus, Gene Ontology annotations

The cell cycle process in which the directed movement of the mitotic spindle to a specific location in the cell occurs.

Identifier: GO:0040001
Synonyms: establishment of mitotic spindle localisation; mitotic spindle positioning; mitotic spindle positioning or orientation; spindle positioning involved in mitotic cell cycle
Parent terms: is a establishment of spindle localization; is a microtubule cytoskeleton organization involved in mitosis
Child terms with annotated genes: establishment of mitotic spindle orientation (23)
Aspect: biological process
Evidence codes: IBA biological aspect of ancestor; IEA electronic annotation

Genes annotated directly (2):
- CLASP2 (cytoplasmic linker associated protein 2): involved in, IBA
- NUSAP1 (nucleolar and spindle associated protein 1): involved in, IEA; IBA

Further genes annotated to more specific terms (23):
- ANKFN1 (ankyrin repeat and fibronectin type III domain containing 1)
- ANKFN1L (ankyrin repeat and fibronectin type-III domain-containing 1-like)
- CCDC66 (coiled-coil domain containing 66)
- CDK5RAP2 (CDK5 regulatory subunit associated protein 2)
- CENPA (centromere protein A)
- DCTN1 (dynactin subunit 1)
- ENKD1 (enkurin domain containing 1)
- GJA1 (gap junction protein alpha 1)
- GPSM1 (G protein signaling modulator 1)
- GPSM2 (G protein signaling modulator 2)
- HDAC3 (histone deacetylase 3)
- HTT (huntingtin)
- ITGB1 (integrin subunit beta 1)
- MAPRE1 (microtubule associated protein RP/EB family member 1)
- NDC80 (NDC80, kinetochore complex component)
- NDE1 (nudE neurodevelopment protein 1)
- NDEL1 (nudE neurodevelopment protein 1 like 1)
- NSFL1C (NSFL1 cofactor)
- NUMA1 (nuclear mitotic apparatus protein 1)
- PAFAH1B1 (platelet activating factor acetylhydrolase 1b regulatory subunit 1)
- PKHD1 (polycystic kidney and hepatic disease 1 (autosomal recessive))
- SPDL1 (spindle apparatus coiled-coil protein 1)
- UBXN2B (UBX domain protein 2B)
